ESRRA (estrogen related receptor alpha)
Homo sapiens, ChEA3, Enrichr query co-occurrence library

Content: the 300 genes that most often appear with the factor in gene lists submitted for enrichment analysis

Co-occurring genes (299):
BHLHE40, NCOA3, HOOK2, CEBPB, FOS, DNPEP, MRPS12, PKN1, JUN, CDKN1A, JUNB, MYC, STAT3, DDR2, PDPK1, ATF4, MRPS7, HMGA1, FOSL2, DDIT4, VEGFB, PRDX5, POLR1G, ITM2C, PTP4A3,
PXDN, LMNA, CSTB, PRNP, EPRS1, RPS6KA4, JUND, GC, GNPDA1, VDR, EGR1, NOTCH1, PPIF, CTSD, GDF15, STAT1, FOXO1, CEBPA, IRF1, ABCB1, GOLT1A, CTDSP2, MRPL41, SREBF1, AURKB,
RARA, CYC1, TRAF3, NR2F6, MCRIP2, FURIN, ATP5F1D, VEGFA, MACROD1, PPP1R14B, ALDOA, NR5A1, POLR1B, NFIL3, BAD, ATP1B1, HOOK1, TRIB1, HSPD1, MELTF, CKB, STIP1, MRPL4, SMAD3, ATG4D,
H2AX, PFKFB3, VSIG2, MKNK2, CCND1, GPX1, UQCRC1, FTH1, SOX4, NEURL1, MT2A, TCF7L1, PDLIM7, FANCA, PKM, FKBP2, DDOST, PRKCSH, FOXO3, COX4I1, PIM3, SEC14L2, CCDC85B, NUDT22, AGPAT2,
CHCHD10, SMAD7, FLNB, GPX4, GPR137, STAT5A, FADS1, NFKB1, LFNG, FASN, DUSP12, FEM1C, NCOR2, BCL3, GAPDH, KCNH4, SQSTM1, RELA, NR1H2, EFNA2, HSPE1, ID3, CHEK2, PFKL, ID1,
PLCB3, SRCAP, PPDPF, CCDC86, DVL1, FOSL1, RXRA, ATF3, TINAGL1, SPHK2, HIF1A, MLF2, ZFP36L1, LRIG1, NR4A1, HNF4A, JDP2, PRXL2A, PLEC, ICAM1, BCL6, HHAT, ATAD3A, TMEM132A, CCDC88B,
TOMM40, E2F1, EGR2, ZBTB7B, TUFM, ZMIZ1, COX5A, DDIT3, E2F3, BTG2, CISD1, ACTB, NDUFV1, SLC25A5, XBP1P1, CELSR1, PHGDH, FZR1, SGK1, KHSRP, KLF4, LDHA, LITAF, PRDM1, TRMT112,
GRK6, TUBA4A, NOTCH2, BCL9L, PRKCD, DBN1, GATD3, PLAU, EHD1, SLC1A5, CDC25A, PPARD, EFHD2, KEAP1, MRPL12, CREM, TTYH3, FSCN1, SLC37A4, PDE4A, ERRFI1, NDUFS8, AURKAIP1, UQCR10, TRPT1,
SLC2A1, ARID5B, B3GNT2, SOD2, PRPF19, USF1, S100A10, KLF6, HSPB1, GNB2, ACTG1, RARG, CIRBP, FASTK, CEBPD, JAK2, TXNIP, TNFRSF14, ISG15, IRF7, SMIM29, PLPPR3, S100A11, CDKN1B, TFRC,
SLC3A2, CYCS, ARHGDIA, DUSP5, DNMT1, NFKBIA, RUNX1, DUSP6, ACO2, EIF4EBP1, NR3C1, MEF2D, RPS6KA1, CBX7, RPS19BP1, AHNAK, THRA, SEPHS2, AGRN, NR1D1, GPC1, TSKU, CAMK2G, RPL3, MXI1,
TRAF4, MIDN, CFL1, IRF8, C2CD2L, ZBTB7A, PRR7, ATP6V0B, ARPC1B, AP2S1, VCL, BCL2L1, PSMB8, VPS37C, PPARG, AKAP1, TMEM109, TFAM, SLC25A22, ACSL1, HSPA8, ARHGEF2, MGLL, GLS2, TUBB4B,
APRT, JUP, FADS2, ZFP36, HYOU1, RPS6KA2, MTFP1, MRPL34, EIF6, ETS1, NFKB2, RORC, ADRM1, FDPS, MIB2, NDUFS7, COMTD1, SBNO2, IMPDH2, SRF, SDHB, ENO1, GRWD1, RPL18
